# ZNF462 (zinc finger protein 462)

Organism: Homo sapiens
Source: ChEA3 tissue library, all tissues
Content: genes co-expressed with the factor in samples of this tissue

Co-expressed genes (300):
ACVR2B, RBFOX2, CHD7, FZD3, LRRN1, CECR2, JAKMIP2, VANGL2, FNBP1L, ZNF713, NREP, SOX2, ZNF532, TMSB15A, ZNF738, FAT3, MYH10, SRGAP3, SEMA6A, BEX3, CRMP1, KDM5B, AUTS2, MAP2, CBX5,
MAGI1, RCOR2, MLLT11, POU2F1, KLHL23, STOX2, SALL2, HSBP1, CDH2, TUBA1A, GABRB3, RNFT2, ZNF423, KIAA0408, ZNF286B, TRO, ENAH, MAGED4B, MAP1B, RP11-701H24.9, KIAA1549, TET1, SOX4, ZNF608, RP11-382A20.3,
CTC-487M23.8, KIF1B, ZBTB20, DNMT3A, RP4-613B23.5, RPAIN, ATAT1, SOX11, PHF21B, KIF21A, ZNF397, RND2, MARCKSL1, PAK5, RCN2, LRP6, AKAP9, MSANTD3-TMEFF1, RSF1, PAK3, QSER1, TCF7L1, NSG1, RIC3, CSRP2,
KIAA1958, HMGB3, TMSB15B, MYEF2, ZNF8, DPYSL5, TAGLN3, PTPRD, SKIDA1, TUBB2B, TRIM71, NCALD, NNAT, ZNF714, PCDHB13, ATRX, EFR3B, LIN28A, SUZ12P1, TNRC6B, SCUBE1, ZNF121, PSIP1, PGAP1, CBX1,
NKAIN1, LRIG2, PBX1, ZC3H13, MTHFD2P1, GRIA3, TENM4, CSRNP3, NOVA2, ZFHX4, KNOP1, GRIP1, CHD6, ZNF793, HDAC2, EPHB2, NBEA, ARL10, BRD3, SUMO2, DRAXIN, XKR4, CADM1, PLEKHG4B, GULP1,
RUNX1T1, MID1, GSTA4, STMN1, ELAVL2, NEDD4L, INPP5F, WNK3, IGDCC3, SLITRK5, SDK2, GLI2, PTCH1, MAGI2, BCL9, BICD1, ADGRL2, RUFY3, TULP4, KLK2, SIAH1, ZNF625, ZNF618, POU5F1B, CACHD1,
PHF6, PCDHA4, ZBTB8B, MRPL42, FGFBP3, CXADR, ASB3, PAPSS1, USP49, SRP14, RFX3, VASH2, ABI2, RP11-229P13.2, SRGAP1, BTBD7P1, CA14, NLGN4X, FIGN, C17orf75, ZNF677, LINC02210, SHOX, MBD5, PTBP2,
CEP41, LRTM1, CD24, ZNF292, SBK1, CCDC112, ADGRL3, CTNNA2, SNURF, ZNF431, ROBO2, TERF1, USP44, SHISA9, SETBP1, AKAP6, UBE2V2, PET100, TUBAP2, RTN1, ZBTB8A, RO60, ANKS1B, ZNF891, RSPRY1,
ST8SIA2, FAM124A, CSMD2, DNAJC18, MARCHF6, TNRC6A, ZNF445, RIMS2, MPDZ, MTATP8P1, HSPE1, NCAM1, ARMH4, ARHGEF26, RUFY2, DYNLT2B, SNRPD1, APBB2, CACNA1A, ITSN1, RBM25, FKBP3, BAZ2B, AR, ZNF382,
AFDN, DAAM1, MYT1L, EFS, GTF2IP1, IL17RD, PHIP, UNC79, SMARCC1, SALL4, ELAVL4, RP11-473P24.2, WIPF3, SNRPF, PLEKHA5, TTC3, ACTG1P1, LARP7, MPPED2, YLPM1, AC240274.1, CD200, TMEM258, KLHL7, LSAMP,
CRB1, GDAP1, HINFP, ZSCAN23, ZNF320, NASP, CAMTA1, PPP1R9A, COXFA4, CTD-2521M24.4, SARNP, ZNF626, PRDM14, TCF4, MEX3A, TMA7, ESF1, SALL1, STMN2, SLITRK4, ZNF688, NOVA1, FEZ1, ZDHHC15, PPIG,
BEX2, GPC2, VEZF1, MARK1, MACROH2A2, ZIC5, SOX21, DPYSL3, MT-ATP8, ST8SIA1, CNTNAP2, ZNG1C, PPP2R2B, KLF7, NKX3-1, PXYLP1, TMEFF1, L1TD1, KIDINS220, DPPA4, BEX4, SCRG1, CFDP1, IFT81, POU3F2
